# MTF2 (metal response element binding transcription factor 2)

Organism: Homo sapiens
Source: ChEA3 tissue library, urinary
Content: genes co-expressed with the factor in samples of this tissue

Co-expressed genes (300):
PRPF40A, HNRNPR, EXOSC9, KLHL23, SRSF12, SMC3, GLMN, MSH6, HDAC2, SMARCA5, ZNF286A, PPAT, CCDC77, SSB, RFC1, NAE1, NAP1L1, DHX36, NASP, VRK1, CEP57, SMARCAD1, FUBP1, SRSF3, DDX46,
U2SURP, MSH2, YTHDF2, C1orf52, CCDC138, TMA16, SMARCC1, COMMD2, SLF1, HNRNPC, SRSF7, IWS1, CSTF3, NUP54, KIAA1586, KIF15, CHEK1, WDHD1, AKIRIN1, TEX10, SIKE1, CWC27, IQCB1, DDX20, ZNF326,
CEBPZ, RPAP3, TDG, PSIP1, ANP32E, METAP2, RTRAF, PMS1, CWC22, ZRANB2, PPP4R2, HAUS1, COIL, PRIM1, RFC4, PPIL4, CDC7, HSF2, RAD51AP1, NAA15, KIF2A, SINHCAF, DHX15, CHD1, CCDC43,
CENPH, NUFIP1, HNRNPDL, G2E3, LRRC40, RIOK2, TFAM, BRD7, PSMC6, TAF11, ZNF92, ZNF280B, SLC39A10, MND1, CCNJ, TRA2B, TCERG1, ZNF644, HLTF, XRCC5, NUCKS1, POLE2, SUPT16H, CCDC112, TXLNG,
KHDRBS1, NVL, GTF3C3, RPL5, DDX10, SART3, RIOK1, LRCH2, BCLAF1, CBX1, CCDC59, GNL2, EXOSC8, RNF8, SLC16A1, NKAPD1, MAD2L1, DNA2, USP28, THRAP3, SCML2, LTV1, SNRNP48, NSL1, HMGXB4,
PNN, WDR75, TMSB15A, TRMT10C, CHD1L, CDC5L, LARS1, MTREX, TDP1, MIS18BP1, PAICS, FKBP3, GSTCD, SRSF11, TUBB2B, FXR1, RSL1D1, SASS6, CPAP, KDM1A, RBPJ, USP1, MIS12, CDCA7L, PHF6,
LIN9, WDCP, ZNF281, PLCH1, XRN2, BLM, WDR43, UPF3B, DNAJC2, PRPF38A, FBXO5, CTPS2, ZC3H15, TTK, BUB1B, NGDN, RRP15, ENAH, BRIX1, MCM3, N4BP2, C4orf46, SMARCE1, WDR33, CENPU,
STRBP, SDAD1, RPS3A, EZH2, PLK4, BARD1, DBF4, TGS1, CHRNA3, RNF138, ZMYM1, KIF3A, SF3A3, NUSAP1, NUP160, NAA16, NOC3L, SRBD1, ZGRF1, POLR2B, SMNDC1, ZUP1, EIF3M, SPAST, MCM6,
IGF2BP3, NUDT11, DDX50, ARL13B, PPP1CC, SUMO2, NDUFAF7, SET, THUMPD2, PLEKHA8, GPBP1, SERBP1, EEF1E1, BOD1, RBM26, WTAP, E2F6, HBS1L, AGTPBP1, KIF20B, GTPBP4, HPF1, TRIM24, SAAL1, TAF5,
PIBF1, ORC2, PCGF6, SMC2, NSMCE4A, POLA1, WDR3, LSM6, ZNF35, CCDC117, UBE2K, ING3, TMEM237, FIP1L1, WNK3, ANP32A, ABCE1, SMC6, E2F5, NOL11, HSPA4, DESI2, CNOT7, TUT4, TMSB15B,
SARNP, SNRPA1, NFXL1, SKA2, KIF5C, DEPDC1B, NPM1, AP1S2, HMGB2, OLA1, EXTL2, PUS7, SNRNP40, GMPS, PPP2R3C, ESF1, HAT1, MSANTD3-TMEFF1, ALG6, YTHDC1, THOC2, FAM161A, PRPSAP2, PUS3, SRSF10,
ASF1A, TRMT13, CDCA7, KIF11, DNAJC8, ZBTB24, RBBP4, KNOP1, RBBP7, PPWD1, CCNB1IP1, DHX9, ARL5B, AASDH, CEP135, PRPF38B, PSMA4, DTL, TOP2A, KRR1, SRP72, TTF1, GMNN, NUP205, SCFD1
